Organism: Homo sapiens
Source: ChEA3 tissue library, innate immunity
Content: genes co-expressed with the factor in samples of this tissue

Co-expressed genes (300):
MPV17L XRCC2 KIAA1328 FAM228B RPAP2 PUS7L CCDC125 ZNF493 ZNF562 ZNF121 NEDD4 WDPCP AKR1B15 LCLAT1 NOPCHAP1 ZNF587 C4orf36 CFAP69 ADAM32 MIPOL1 TIGD1 KLRD1 ANKRD36BP2 ZNF850 MMS22L
CCDC122 FAM241A ZC3H11D ASTN2 MTRFR RP11-124L9.2 TMEM212 PDP2 HSD17B2 FBXO15 CYB5R5 TFAP4 ZNF8 KIAA2012 CDKL5 SERTAD4BP KCNV1 ZNF26 PROSER3 FRK ADH4 ZNF480 ZNF431 POLR2J3 SHC4
STAG3L3 DLEU1 WTIP HTN1 ZNF585B SEPTIN14 GPALPP1 MGAT4C SLC27A5 ERVW-1 USP8 ZNF37BP ZNF814 GOLGA2P5 SLC60A2 CMSS1 ASPA EFCAB12 RNF125 N4BP2L2 SPTLC3 SLC35D4 CCDC169 ATP9B ABCC9
GABPB2 TAF8 KIR3DX1 INTS6 CYP3A5 RASEF RP11-536C10.3 PEX26 STAG3L2 CA5B LRRC37A FYB2 RBM28 SPATA6L ZNF891 YAF2 ADAMTSL3 SULT1B1 MCF2L2 RP11-252A24.2 GNRHR2 CDK12 RAD51D MYLK3 B4GALNT2
FGF13 MTO1 CCDC144A OLA1P3 GTF2IP13 ZNF519 SCAND2P CFAP54 FSIP2 TOGARAM2 TRAPPC3L ZNF225 RP11-307A17.2 ADGB DMAC2L HERC2P8 HELB MORC4 ARHGAP28 ANKLE1 CNOT2 GSTO2 ZNF829 GADL1 XPNPEP3
AC004813.1 C4BPB EP400P1 ABCA9 ZNF70 GYG2P1 ZNF383 CCT6B HYKK METTL8 ZNF83 ZNF544 ORC2 RAD54L2 LYRM7 SCLY KIF6 NOS1 CYP46A1 ADGRF1 AFG2A ZSCAN30 RP11-10O17.1 SLC25A16 CEP295
RP11-47I22.4 HERC2P5 COL28A1 WHAMMP3 AL136097.1 SACK1F CRACR2A ORC4 ASB3 TFDP2 AP4S1 AP002962.1 TRIM41 PDE6A TMEM45A DUXAP9 ZNF426 DTWD1 AAK1 DYNAP CRYBB2P1 GTPBP10 CCDC66 KPNA5 WDR90
C2CD3 FAM221A RP5-1000K24.2 EFCAB5 TMEM182 PCSK7 RBM26 ANKRD30B LRRC57 CATSPER2 ZNF765 ORC6 CFAP92 ATP10B RP11-749H20.3 RP11-583F2.1 ZNF490 LA16C-431H6.6 LCOR NAPG KCNE4 CCDC30 RPL32P3 SPDYE16 CFAP221
UGT2B15 POTEC NXNL2 REXO1L1P RP11-111M22.2 TMPRSS4 HYCC2 TBC1D8B ACSBG1 AC017081.1 AC017081.3 PLA2G2C MCTP2 POLR1HASP ZNF440 OR7E94P MRPL42 EFCAB11 PKD1L2 NPFFR1 SFXN2 SUZ12P1 PIK3C3 C15orf40 GUSBP3
ZNF506 PTPN3 MRE11 BMS1P1 PPP1R13L ZNF557 EYA3 ERCC4 IRAK1BP1 SLC1A6 TRIM72 SLC28A2 CCDC144BP WFDC1 GOSR1 THOC2 PDE12 ZNF791 PGBD2 ACSM2A EYS RNF24 RP11-504P24.3 EFHC1 GSG1
CYSLTR1 PGM5P2 SLFN12L SHISA9 AL354822.1 ABRAXAS1 TYRO3 C12orf60 SLC9A4 PGBD4 NANOG SLC35A3 SPC25 LRRC2 LRRC74B CTD-2311M21.2 CYP4F3 MGA NOL9 ATP8B3 GALR1 NUDT6 CTD-2554C21.2 GPLD1 SLC35E3
POLN CLN5 SPINK9 INO80C RP11-286N22.8 CEP152 AC073333.1 SMAD2 CYP1A2 SRSF11 UGGT2 ZNF788P RP11-402K9.1 ALG14 ZNF774 FLVCR1 TPH2 TEX9 RNPC3 RAD51C MSH5 RPS6KA5 POTEI POLR1G GLIPR1L2

Transcription factor: ZNF37A (zinc finger protein 37A)
